Organism: Escherichia coli K-12
Source: Gene Ontology annotations
Aspect: biological process
Evidence codes: IBA biological aspect of ancestor; IMP mutant phenotype

Genes annotated directly (3):
- cycA (D-serine/alanine/glycine:H(+)symporter): acts upstream of or within, IMP PMID:4574696
- livG (branched chain amino acid/phenylalanine ABC transporter ATP binding subunit LivG): involved in, IBA
- livH (branched chain amino acid/phenylalanine ABC transporter membrane subunit LivH): involved in, IBA

GO term: D-alanine transmembrane transport
The process in which D-alanine, the D-enantiomer of 2-aminopropanoic acid,  is transported across a lipid bilayer, from one side of a membrane to the other by means of some agent such as a transporter or pore.
Identifier: GO:0042941
Parent terms: is a amino acid transmembrane transport; is a alanine transport; is a D-amino acid transport; is a carboxylic acid transmembrane transport
